Organism: Mus musculus
Source: MSigDB 2026.2.Mm, Mammalian Phenotype Ontology

Members (10):
Pou2f3, Edar, Elp1, Bdnf, Ngfr, Dst, Wnt10a, Egfr, Entpd2, Sox2

Gene set: MP_ABNORMAL_GUSTATORY_PAPILLAE_MORPHOLOGY
any structural anomaly of the papillae that contain taste buds, including the fungiform, foliate, and circumvallate papillae
Exact source: MP:0006256
